Gene set: HYP2
Species: Saccharomyces cerevisiae
Database: YeastEnrichr library PPI Hubs BioGRID 2018
Set type: interaction partners of the named gene

Genes (97):
ANB1, ANR2, BFR1, BRE5, BUD20, BUD27, CAR1, CDC23, CKS1, CLU1, CMD1, DHH1, DYS1, EFT1, EFT2, FAP7, GBP2, GCD11, GPD2, HRB1, HRR25, HRT1, HSP104, HSP82, HYP2,
IES1, LIA1, LSM1, LYS4, MCM6, MEF1, MKT1, MMS22, MSB3, NAB2, PAT1, PBS2, PGD1, POC4, PRP6, PRT1, PUF3, PXA2, RAD50, RLP7, RPA49, RPC82, RPG1, RPL16A, RPL17B,
RPL2A, RPL3, RPL40A, RPL4A, RPL4B, RPL6A, RPL8A, RPL8B, RPN1, RPN10, RPN11, RPN8, RPP0, RPS14B, RPS19B, RPS1B, RPS22A, RPS4A, RPT3, RPT5, RRI2, RVB1, SAC1, SAM50, SBP1,
SCP160, SRO9, SSB1, SSB2, SUI1, SUI2, SUI3, TEF1, TEF2, TIF35, TMA108, TMA46, TOM1, TYW1, UBC, UBP3, VPS4, WHI2, WHI3, YCK1, YKU70, ZUO1
